proteasome regulatory particle binding (GO:1904855)
Homo sapiens, miEAA, GO Annotations indirect mature

microRNAs (34):
hsa-miR-1233-5p, hsa-miR-1273h-5p, hsa-miR-147a, hsa-miR-149-3p, hsa-miR-155-5p, hsa-miR-27b-3p, hsa-miR-30b-3p, hsa-miR-30c-5p, hsa-miR-30e-3p, hsa-miR-3689a-3p, hsa-miR-3689b-3p, hsa-miR-3689c, hsa-miR-373-3p, hsa-miR-375-3p, hsa-miR-3911, hsa-miR-4728-5p, hsa-miR-5010-3p, hsa-miR-541-3p, hsa-miR-574-5p, hsa-miR-615-3p, hsa-miR-644a, hsa-miR-654-5p, hsa-miR-6769a-5p, hsa-miR-6769b-5p, hsa-miR-6778-5p,
hsa-miR-6779-5p, hsa-miR-6780a-5p, hsa-miR-6785-5p, hsa-miR-6799-5p, hsa-miR-6818-5p, hsa-miR-6867-5p, hsa-miR-6883-5p, hsa-miR-7106-5p, hsa-miR-92a-2-5p
